# SMN complex

Organism: Xenopus laevis
Source: Gene Ontology annotations
Aspect: cellular component
Evidence codes: IEA electronic annotation; ISS sequence or structural similarity

A protein complex that contains the survival motor neuron (SMN) protein and at least eight additional integral components, including the Gemin2-8 and Unrip proteins; the complex is found in the cytoplasm and in nuclear Gems, and is involved in spliceosomal snRNP assembly in the cytoplasm and in pre-mRNA splicing in the nucleus.

Genes annotated directly (6):
- gemin8.S (gem nuclear organelle associated protein 8 S homeolog): part of, IEA
- gemin4.L (gem nuclear organelle associated protein 4 L homeolog): part of, IEA
- fmr1.L (fragile X messenger ribonucleoprotein 1 L homeolog): part of, ISS
- gemin2.S (gem nuclear organelle associated protein 2 S homeolog): part of, ISS; IEA
- gemin8.L (gem nuclear organelle associated protein 8 L homeolog): part of, IEA
- fmr1.S (fragile X messenger ribonucleoprotein 1 S homeolog): part of, ISS

Identifier: GO:0032797
Synonyms: SMN core complex; survival motor neuron complex
Parent terms: is a Sm-like protein family complex; part of SMN-Sm protein complex
